Fatty acid metabolism
Homo sapiens, Human Protein Atlas

Genes (160):
PEDS1, PECR, ACSBG1, ALOX12, ALOX15, SLC27A1, PTGES2, CBR4, ACSM2A, LYPLA2, ACOX3, FASN, ACACA, ECHDC2, AASDH, HACD1, ELOVL7, ELOVL3, ELOVL5, AACS, LPIN1, HPGD, LPIN2, CPT1A, ACOT1,
PLA2G15, CYP4F11, ACAA2, ECI1, PTGES3, CPT1B, SLC27A3, ACOT9, ACADVL, CRAT, FADS2, ACOT2, MLYCD, PLA2G4A, ELOVL2, PTGES, THEM4, C3, ECHS1, ABHD5, HPGDS, ACSM5, CYP4F8, CYP4F2, SLC27A4,
ACOT4, CYP4F3, CYP1A1, HADHB, ADIPOR2, PRKAB2, MECR, ACSL3, ACADM, PRKAA2, HACL1, ALOX12B, MCAT, LPIN3, CYP2E1, BRCA1, ACOT7, HADH, ELOVL4, CYP3A4, ACAD11, CYP1A2, PRXL2B, NAAA, PRKAG1,
CROT, NDUFAB1, DEGS1, ACSL4, HAO2, BAAT, HSD17B10, ELOVL6, CPT2, ALOXE3, MBLAC2, ACADSB, CPT1C, TBXAS1, CYP4F12, ACOX2, PRKAB1, SLC27A5, PRKAG3, HACD2, THEM5, ECH1, ACADL, SLC27A2, FADS3,
MGLL, SCD, OXSM, PTGIS, ACOT8, FADS1, HACD3, ACOT12, HADHA, ACACB, ACSM3, ACSBG2, PTGS2, ACSM4, ACADS, ADIPOR1, PRKAG2, CYP2C19, ECHDC3, ACAT1, TECR, DECR2, PTGS1, ACAA1, PLA2G5,
ACOT11, ALDH3A2, PTGR1, HACL2, ACSL1, CYP2J2, MORC2, ACSL6, ACOX1, CYP2S1, EHHADH, ACSF2, ELOVL1, CYP4A11, FA2H, CYP1B1, HTD2, CYP4Z1, HSD17B8, HACD4, PTGDS, IVD, LYPLA1, ACSM1, SCD5,
SLC27A6, ACSM6, ACSL5, HSD17B4, ACSF3, CYP2D6, OLAH, ACSM2B, PRKAA1, DECR1
